Organism: Homo sapiens
Source: Alliance of Genome Resources disease annotations
Evidence codes: IAGP association of genotype and phenotype; IEA electronic annotation

Associated genes (1):
- GLRA1 (glycine receptor alpha 1): implicated, IAGP | implicated via orthology, IEA based on Glra1 (Mmu)

Disease: hyperekplexia 1
A hyperekplexia that has material basis in heterozygous, homozygous, or compound heterozygous mutation in the GLRA1 gene on chromosome 5q32.
Identifier: DOID:0060696
Synonyms: GLRA1-related condition; hereditary hyperekplexia 1; HKPX1
Parent terms: is a autosomal dominant disease; is a autosomal recessive disease; is a hyperekplexia
